# triclosan BOSS

Organism: Homo sapiens
Source: Enrichr library DSigDB
Set type: genes related to a drug: targets, kinase assay hits, perturbation signatures and literature links
Resource: http://tanlab.ucdenver.edu/DSigDB/DSigDBv1.0/

Genes (36):
HSP90AA1, SLC5A7, HSPB1, CYP19A1, CYREN, TDP1, NFE2L2, TAAR1, KSR1, TYRP1, GINS1, RGS4, PPARG, SLC7A1, AKR1C4, KCNK9, BBS9, AR, IL1B, TRAPPC9, MDM2, HCRTR1, MPO, KCNQ1, INHA,
EVA1C, HPGD, KCNE1, IL6, PRG4, RXRA, AHR, HTT, SMAD3, MDM4, SLC52A2
